Kinase: AKT3 (AKT serine/threonine kinase 3)
Organism: Homo sapiens
Source: KEA3, prePPI library
Content: binding partners predicted by PrePPI

Interacting proteins (452):
DYRK2, SMARCC2, WNK3, GRK6, ABL2, MAPK12, FYN, RIPK3, NUAK1, FGFR2, NLK, MAPK1, STK26, ERBB3, PRKACB, PIM1, RPS6KB1, LATS2, CILK1, FLT1, CREBBP, NRK, PTPRG, RIPK2, TAOK3,
LIMK2, NEDD4L, GUCY2F, PTPN12, GRK5, TRIB3, CHUK, MAP3K10, CERT1, PIK3R1, CREB1, AAK1, LRRK2, CSNK1A1, DCLK1, AURKA, CLIP3, NUDCD1, CASK, RYK, STK38, CDK7, ACVR1C, PKN2, ULK2,
MTOR, JAK1, RARA, SMAD2, AGAP3, MAST4, NR1H2, CDC42BPA, SGK3, NEK10, MAST3, ABI1, MAP2K5, RPS6KA1, MAP3K19, HSP90AB1, SRC, MAP4K2, PRKAA1, NOTCH2, APP, PRKCG, TNIK, TGFBR2, RASA1,
TGFBR1, PKN3, STKLD1, TESK1, RPS6KA6, MAPKAPK5, PRKG1, RPS6KA4, MARK2, PRKCZ, TRIB2, PRKCB, PAK3, STK32C, ERN2, STAT1, CDK6, PTPN14, PAX7, PPP2CB, PDPK2P, LMNA, PTPN11, CDK5R1, CDKL1,
GRK3, FN1, DYNLL1, IRAK1, CLK2, CAMK4, REPS1, PTK2, RPS6KB2, MAP3K7, PHKG1, ARAF, PXK, PTPRA, INSR, DYRK1B, STK36, MKNK1, PRKCD, MAP4K3, CASP3, TLK1, HIPK3, CAMK1G, MAP3K2,
MAPK14, MAP2K3, ITGA4, MAP3K8, PSKH1, PPP2R5E, FGFR3, CDC37, CSNK1E, PAN2, PDGFRA, SRPK2, BTK, CLK3, VCP, TSC2, EGFR, NEK1, CDK18, MARK4, PRKD1, CHEK1, PFKFB1, BRSK2, YWHAE,
STK3, STK25, PPP2CA, IKBKB, EPHA10, PRKCQ, GSK3A, PTBP2, CSNK1A1L, TBCK, CCND2, MOS, NOTCH4, MAP3K5, EZR, SGK1, YWHAB, IRS2, CAMK2G, PDPK1, MAP4K1, CCNC, STK32B, NEDD4, ARHGEF6,
ESYT2, ESR1, SRPK1, PRKAR1A, YWHAQ, MAPK3, TSC1, CAMKK1, VRK3, EPHB6, DYRK1A, PSMD4, DMPK, IRF2BP2, HSPA8, PALS1, YWHAZ, CSK, TRIB1, HIPK1, FER, CDK19, MATK, PRKCA, RPTOR,
MAST1, GRB2, EIF4EBP1, MSN, LATS1, STK11, PRKAR1B, MAP2K7, EEF1G, PGAM5, PRKACG, SMARCC1, FGFR1, MAP2K1, MAP3K15, USP15, MKNK2, ATM, PRKCE, ABL1, EIF2AK1, ROR1, NCOR2, PRKAR2A, HSPA4,
PIK3CA, PLS3, TTBK2, SPTBN1, ACVR1, DAPK2, MARK3, TSSK2, SMAD7, LYN, MADD, CDK11B, CDK13, ELAVL1, CDK11A, CDK9, MOK, CDK8, LIMK1, MAPK9, PIK3R4, SGK2, PDGFRB, CSNK1D, TCL1A,
MAPK8IP1, MAK, TOR1AIP1, KIT, MAST2, CAMK2D, PKN1, SIRT1, BMPR1A, MAP2K6, BCR, PTBP1, RPS6KA2, EPHA3, TRIO, MAP4K4, PTK2B, HSP90AA1, PTPN9, PKIA, AKT1, PLEKHO1, PIK3CG, IGF1R, CLK1,
USP11, CSNK2A2, STK4, PPP3CB, TTC3, ACVR2A, PPARGC1A, SF3B3, HIPK4, PTEN, BRCA1, PLK4, CAMK1, PHKG2, PRKG2, MAP3K12, MAPK8, BMX, CCNK, DYRK4, SNRK, PAK2, AGAP1, KALRN, CDKL3,
MINK1, PAK1, TAOK1, TAOK2, TLK2, MASTL, RPS6KC1, SIK3, AKT2, CLK4, ITK, MARK1, TRAF6, MAPK6, STK17A, ALK, RPE, CCNB1, NEK11, RNASEL, MAP3K4, PPP1R12A, ROCK2, SCYL2, DAPK1,
RET, RPS6KA5, CAMK2B, MAPK13, MAPK4, PAN3, ULK4, ILK, EPHA4, WNK2, AKT3, CAMKK2, CSNK2A1, PLK3, FES, PTBP3, HIPK2, CSNK2A3, PRKCH, CAMK1D, MEF2C, MYLK, CDKN1B, PAK4, MAP3K20,
MAP3K11, YWHAG, PPM1A, NEK6, PRKD3, GARRE1, SMAD4, TEC, GRAP, STK38L, DDR2, PTPN1, CTNNB1, CDK4, GRK4, MAP3K3, LMO4, DCLK2, CCNY, CDK1, SIK2, RIPK1, GRK2, RAF1, MAPK10,
PPP2R5A, PRKX, PAK6, SMAD3, CAMK2A, DYRK3, RAD51, CDK2, MAPKAPK2, BMPR2, PSKH2, NOTCH3, CDKL2, STK17B, MAP3K14, STK24, RIOK3, PRKCI, BTBD10, PFKFB3, PTPRO, PPP1CB, CCND1, BRAF, SMAD6,
PIK3CB, DSTYK, EIF2AK2, RPS6KA3, SIK1, ARRB2, KSR1, PIK3R3, MAPK11, WNK1, JAK2, PSMD1, CCNA2, FEM1C, CDK3, DAPK3, WNK4, CDK17, PPP2R5B, MELK, PEAK1, ROCK1, TSSK3, IRS1, CD44,
DDX3X, AXL, MAP4K5, EP300, SYK, MAP3K1, MAP3K13, PPP1CA, NEK3, CDK5, BMPR1B, CDC42BPB, RUNX1T1, PIK3CD, PRKAA2, TRIM28, OXSR1, ANK2, FRS2, PRKD2, PRKAR2B, PLK1, YWHAH, PKM, GSK3B,
NEK9, PRKACA
